# TG(22:1(13Z)/22:0/22:6(4Z,7Z,10Z,13Z,16Z,19Z))

Organism: Homo sapiens
Source: Harmonizome dataset HMDB Metabolites of Enzymes
Set type: metabolite
Association: protein-metabolite associations by manual literature curation
Measurement: association by literature curation

Genes (34):
- MTTP (microsomal triglyceride transfer protein)
- APOB (apolipoprotein B)
- MGLL (monoglyceride lipase)
- CETP (cholesteryl ester transfer protein)
- PNLIP (pancreatic lipase)
- PLB1 (phospholipase B1)
- P4HB (prolyl 4-hydroxylase subunit beta)
- APOE (apolipoprotein E)
- CES1 (carboxylesterase 1)
- MOGAT2 (monoacylglycerol O-acyltransferase 2)
- LIPC (lipase C, hepatic type)
- PNPLA3 (patatin like domain 3, 1-acylglycerol-3-phosphate O-acyltransferase)
- LIPA (lipase A, lysosomal acid type)
- DGAT2 (diacylglycerol O-acyltransferase 2)
- MOGAT1 (monoacylglycerol O-acyltransferase 1)
- CPT2 (carnitine palmitoyltransferase 2)
- CPT1A (carnitine palmitoyltransferase 1A)
- PNPLA4 (patatin like domain 4, phospholipase and triacylglycerol lipase)
- CEL (carboxyl ester lipase)
- MOGAT3 (monoacylglycerol O-acyltransferase 3)
- LIPE (lipase E, hormone sensitive type)
- APOC3 (apolipoprotein C3)
- PNLIPRP2 (pancreatic lipase related protein 2 (gene/pseudogene))
- CPT1B (carnitine palmitoyltransferase 1B)
- PNLIPRP1 (pancreatic lipase related protein 1)
- LIPG (lipase G, endothelial type)
- CD36 (CD36 molecule (CD36 blood group))
- DGAT1 (diacylglycerol O-acyltransferase 1)
- SLC27A1 (solute carrier family 27 member 1)
- APOA1 (apolipoprotein A1)
- APOA4 (apolipoprotein A4)
- LPL (lipoprotein lipase)
- LIPF (lipase F, gastric type)
- APOA5 (apolipoprotein A5)

Link: http://www.hmdb.ca/metabolites/HMDB51508
